# ZNF549 (zinc finger protein 549)

Organism: Homo sapiens
Source: ChEA3 tissue library, lung
Content: genes co-expressed with the factor in samples of this tissue

Co-expressed genes (300):
MTO1, ACSM2B, ZNF519, FGF13, OLA1P3, SLC27A5, CA5A, CRYBB2P1, MGAT4C, MTRFR, ZNF788P, RGMA, AC156455.2, PCDHA4, SLC2A5, ZNF793, GOLGA8R, CCDC122, ZNF562, RPS6KA5, RP11-308D16.2, HTN1, EYS, ADH4, CYSLTR1,
TCAF2, LDHAL6CP, FAM221A, EFCAB3, GNRHR2, AL023806.1, ASB3, ZNF667, C15orf40, RILPL1, MYLK3, LRRTM4, USP33, L2HGDH, RP11-10O17.1, ZNF785, PARP15, CTD-2554C21.2, ZNF445, CFAP92, KIR3DX1, ZNF506, DPY19L2P2, KCNB1, FAM228B,
RDH16, TBC1D32, ASPA, CCDC125, ACSM2A, GSG1, RP11-153M7.3, LCN15, RP11-307A17.2, GADL1, TMEM212, ZNF493, ACOT11, UNC80, CHST12, WTIP, CYB5R5, ZNF670-ZNF695, GLIPR1L2, GYG2P1, MCF2L2, MED9, C4orf36, RP11-74M13.4, PPIP5K2,
HELB, PDE12, ALG11, HERC2P8, HERC2P5, ZSCAN30, XKR9, SLC35E3, OPHN1, ZKSCAN3, KPNA5, TMEM182, ZC3H11D, IGFL4, SULT1B1, PGM5P2, AC008072.1, ZNF471, HINFP, ADAMTSL3, METTL21A, CECR7, CYB5R4, CLN5, RP11-402K9.1,
ZFP14, ZNF383, OR4A14P, FRRS1L, SCART1, POTEC, MAB21L3, ORC4, FTO, AL136097.1, ZNF124, KIAA1328, ANKRD20A3P, ATP9B, RP11-455G16.1, RP11-192H23.4, LYRM7, RP1-76C18.1, AC008565.1, INO80C, RPS6KL1, CFAP69, UTS2B, TRIM73, TBC1D8B,
CAPS2, RP5-1000K24.2, C4BPB, CHP2, ZNF766, FAM186A, TMEM45A, WDPCP, TSLIG3C, FAM47E, CCDC169, SLC22A25, SRD5A1, ZBTB8B, NXNL2, SHC4, FSIP2, CFAP54, MIPOL1, RP11-536C10.3, BLOC1S6, RP11-749H20.3, EPPIN, FAM241A, REXO1L1P,
XKR4, AC073333.1, CSPG4P12, ERVW-1, HLA-L, GALR1, RP11-526A4.1, C2CD3, FRK, ATP10B, PKD1L2, ZNF37BP, RP11-9J18.1, ZNF169, HTRA4, CCDC171, RAD51D, PATE4, EFCAB6, CYP4F8, ZNF480, RASEF, MAGI2, NANOG, ABRAXAS1,
PUS7L, SLCO1A2, DYNAP, RP5-1063M23.3, REDIC1, ODF2L, TECRL, LINC02898, NEGR1, SERPINA10, AP002962.1, TPTE2P2, ZNF585A, KLHL33, PACRGL, KIAA2012, DDHD1, MROH7, SPC25, NOS1, CYP46A1, INTU, NIBAN3, CT476828.21, CT476828.5,
SPINK9, APOL4, A1BG, RP11-47I22.4, STK33, ZNF665, FOXD4L5, UGT8, GTF2IP13, ORC6, DUX4L26, SPATA6L, ABCC9, MYORG, MORC4, ANKLE1, CCDC90B, CES3, BBS5, CT476828.20, RP1L1, ANKRD20A8P, NOPCHAP1, HTN3, DUX4L19,
ANKRD30BP2, CCDC144A, ADCY2, CDH8, NOS2P3, NEDD4, CCDC30, SLC38A9, DNTTIP2, SKINT1L, TPH2, ZNF713, ZNF850, SHPRH, RPAP2, CYP3A5, OPRD1, CATSPER2, RP11-169L17.3, OPRM1, RGSL1, ACSF3, TTC7B, TBC1D29P, TTC34,
METTL2B, SPP2, SFXN2, B4GALNT2, SLC14A2, TOGARAM2, ATCAY, DNM1P51, ZNF429, TSSC2, OR11A1, ADAM32, LCLAT1, CSMD3, PGBD2, HERC2P4, AGO3, GABRG3, PDE6A, LRCH3, LRTM3, MMS22L, ASTN2, NME7, DMAC2L,
AC004813.1, RP11-203I2.2, TCTN1, ZNF765, RPL3L, CFAP97D1, UNC13C, RP11-726G1.1, REV3L, SPTLC3, SCD5, TEX9, SHISA9, CCDC144BP, FBXO15, RP11-111M22.2, ATXN3, CDC27P1, SCAND2P, ZNF844, STK3, ZNF891, IGHVII-30-43, RP11-432M8.5, FERRY3
